# Chronic absent circulating IgG4

Organism: Homo sapiens
Source: Human Phenotype Ontology gene annotations

A lasting absence of immunoglobulin G4 (IgG4) in the blood, whereby at most trace quantities of IgG4 can be measured.

Genes with this phenotype in their diseases (1):
- CR2 (complement C3d receptor 2): immunodeficiency, common variable, 7 (OMIM:614699, 1/1)

Identifier: HP:0041059
Synonyms: Chronic (near) absent IgG4 in blood
Parent terms: is a Decreased circulating IgG4 concentration
